Set: WP_NUCLEAR_RECEPTORS_META_PATHWAY
Species: Homo sapiens
Database: MSigDB 2026.2.Hs, WikiPathways
Description: Nuclear receptors meta pathway
Exact source: WP2882

Members (314):
SLC2A7, PRDX6, EPHA2, AGER, HBEGF, G6PD, SLC6A8, TXN, SCP2, FASN, MAFG, ANGPTL4, SERPINB2, SLC2A11, TNF, APOA2, SLC39A12, CCL20, UGT1A6, CYP2A6, GCC1, SP1, SLC6A1, TXNRD3, SLC5A7,
ABCC5, NR3C1, RXRA, KAT2B, GCLC, SLC26A2, ACADM, SLC6A13, SLC6A18, SPRY1, IL11, ABCB4, FGF13, HGF, SRXN1, CCL2, SLC39A8, SLC5A12, MGST2, TGFBR3, MFGE8, GSTM2, CDK1, PTGS2, EHHADH,
TNFAIP3, GSTM4, ZIC2, IL1B, CYP2C19, ABCC2, NCOA6, JUN, PTGES3, UGT1A7, TXNRD1, CES5A, SERPINA1, HSPA1A, CDKN1B, GSTP1, UGT1A4, SLC6A6, CYP3A5, STOM, GSTA1, SULT2A1, SLC39A6, PLK2, CYP8B1,
SLCO1B1, AIP, SULT1A1, SLC6A14, SLC39A13, GCLM, ACKR3, GSTM3, ALAS1, FOXO1, HMOX1, ABCC3, S100P, ENC1, SLC39A4, SLC6A4, GSTA2, EPB41L4B, ETNK2, AKAP13, THBD, SLC7A11, SLC5A4, PPARD, NAV3,
SREBF1, UGT1A9, ARNT, NR1I3, TGFB1, IL12B, KLK15, EPHA3, ABCG5, SLC2A6, SLC6A19, NR1H3, EGR1, CDC37, CDKN1C, SLC6A16, TGFB2, APOA1, CES1, SLC6A7, FGD4, CAP2, SERTAD2, APOC3, SLCO2B1,
HES1, EDN2, SRC, POU5F1, MYC, PRRG4, FTH1, GSTA5, KEAP1, NRG1, CPT1A, CBR1, SLC5A5, TNS4, CYP2B6, DNER, VDR, CES4A, ABCB11, GSTA4, GPAM, PSMC5, MGST3, SLC5A10, SLC6A5,
SLC6A17, UGT1A1, SLC6A20, PGD, ABCC4, ESR1, SLC2A9, FABP1, CES2, SRGN, AHRR, CCND1, SLC2A3, SCNN1A, ALDH3A1, BAX, UGT2B4, SLC2A12, EGFR, ABCB1, NR1H4, POLK, PPARA, SLC27A1, UGT2B7,
IGFBP1, GSTA3, CUL1, SLC6A9, NCOA2, PTPA, HSP90AA1, ARL5B, SLC39A5, IP6K3, CYP4F12, SLC2A13, BIRC2, ADH7, SLC6A3, ABHD2, ACOX1, CYP2C9, SLC6A2, FGFBP1, CYP7A1, CYP1A2, AMIGO2, ANKRD1, NFKB2,
SLC39A2, CDK4, SMARCA1, GSTM1, BHLHE40, SLC27A5, NQO1, CPT2, IFNG, DNAJC15, NR1I2, GPX3, GADD45B, GPX2, SLC5A9, AHR, CYP1A1, LRRC8A, SOD3, CYP4A11, SLC2A1, CDC42EP3, STAT3, FKBP5, PPP1R14C,
GSTM5, SLC39A3, GPR153, SLC2A8, FTL, SLC2A5, PDE4B, SNAI2, PTGR1, SLC6A11, TGFBR2, SLC39A1, CYP3A7, SLC5A1, CES3, GGT1, NR0B2, PDGFB, SLC5A11, ACAA1, NFE2L2, IRS2, NRIP1, HSP90AB1, DBI,
SCD, ADGRF4, SLC39A10, CAVIN2, FGF19, DNAJB1, GSR, PRDX1, SLC2A14, CPEB4, SLC39A7, SLC5A8, CYP1B1, SRPX2, NCOA3, DNAJC7, MGST1, SMC1A, ME1, IL12A, JUNB, SEC14L1, MYOF, SPINK13, CYP3A4,
SLC7A5, NCOA1, PDK4, CBR3, APOA5, KTN1, SLC2A10, PLTP, PPARGC1A, JUND, SLC39A11, PCK1, EP300, SLC19A2, SLC5A6, SLC2A2, ALOX5AP, SLC2A4, IL17B, SLC39A9, RGS2, SERPINB9, SLC10A1, TGFA, SLC5A3,
BAAT, IL2, MAFF, SQSTM1, SLC5A2, BIRC3, SLC39A14, ABCG8, BLVRB, PMP2, GSTT2, TSC22D3, SLC6A15, B3GNT5
